# virion binding

Organism: Homo sapiens
Source: Harmonizome dataset GO Molecular Function Annotations 2015
Set type: molecular function

Interacting selectively and non-covalently with a virion, either by binding to components of the capsid or the viral envelope. (Gene Ontology, GO_0046790)

Genes (10):
- HIPK2 (homeodomain interacting protein kinase 2)
- PPIA (peptidylprolyl isomerase A)
- CRP (C-reactive protein)
- PTX3 (pentraxin 3)
- NECTIN1 (nectin cell adhesion molecule 1)
- APCS (amyloid P component, serum)
- CLEC4M (C-type lectin domain family 4 member M)
- HSP90B1 (heat shock protein 90 beta family member 1)
- TSG101 (tumor susceptibility 101)
- CD209 (CD209 molecule)

Link: http://amigo.geneontology.org/amigo/term/GO:0046790
